microRNA set: selenocysteine incorporation (GO:0001514)
Species: Homo sapiens
Database: miEAA, GO Annotations indirect mature

microRNAs (154):
hsa-miR-100-5p, hsa-miR-1207-5p, hsa-miR-1237-5p, hsa-miR-1243, hsa-miR-1245b-3p, hsa-miR-1257, hsa-miR-1264, hsa-miR-1275, hsa-miR-1293, hsa-miR-130a-3p, hsa-miR-130b-3p, hsa-miR-130b-5p, hsa-miR-1343-5p, hsa-miR-142-3p, hsa-miR-143-3p, hsa-miR-1468-3p, hsa-miR-148a-3p, hsa-miR-148b-3p, hsa-miR-152-3p, hsa-miR-155-5p, hsa-miR-16-5p, hsa-miR-1909-3p, hsa-miR-193b-3p, hsa-miR-19a-3p, hsa-miR-19b-3p,
hsa-miR-200b-3p, hsa-miR-200c-3p, hsa-miR-21-5p, hsa-miR-216a-5p, hsa-miR-223-3p, hsa-miR-26a-5p, hsa-miR-26b-5p, hsa-miR-29a-3p, hsa-miR-301a-3p, hsa-miR-301b-3p, hsa-miR-302c-5p, hsa-miR-30a-3p, hsa-miR-30a-5p, hsa-miR-30d-3p, hsa-miR-30e-3p, hsa-miR-3124-3p, hsa-miR-3143, hsa-miR-3150a-3p, hsa-miR-3175, hsa-miR-32-5p, hsa-miR-33a-5p, hsa-miR-33b-5p, hsa-miR-3613-3p, hsa-miR-3654, hsa-miR-3666,
hsa-miR-3685, hsa-miR-376c-3p, hsa-miR-384, hsa-miR-409-3p, hsa-miR-4255, hsa-miR-4259, hsa-miR-4282, hsa-miR-429, hsa-miR-4295, hsa-miR-432-3p, hsa-miR-4453, hsa-miR-4483, hsa-miR-4488, hsa-miR-4506, hsa-miR-4520-3p, hsa-miR-4525, hsa-miR-4538, hsa-miR-454-3p, hsa-miR-4638-3p, hsa-miR-4651, hsa-miR-4665-5p, hsa-miR-4697-5p, hsa-miR-4698, hsa-miR-4708-5p, hsa-miR-4716-3p,
hsa-miR-4727-5p, hsa-miR-4762-5p, hsa-miR-4763-3p, hsa-miR-4770, hsa-miR-4790-3p, hsa-miR-4803, hsa-miR-486-3p, hsa-miR-491-5p, hsa-miR-495-5p, hsa-miR-5001-3p, hsa-miR-5009-3p, hsa-miR-5010-5p, hsa-miR-513c-5p, hsa-miR-514b-5p, hsa-miR-5187-5p, hsa-miR-5193, hsa-miR-5197-5p, hsa-miR-541-3p, hsa-miR-544a, hsa-miR-548ag, hsa-miR-548ai, hsa-miR-548aj-5p, hsa-miR-548aw, hsa-miR-548az-5p, hsa-miR-548ba,
hsa-miR-548c-3p, hsa-miR-548e-5p, hsa-miR-548f-5p, hsa-miR-548g-5p, hsa-miR-548m, hsa-miR-548n, hsa-miR-548t-5p, hsa-miR-548x-5p, hsa-miR-552-5p, hsa-miR-5571-3p, hsa-miR-570-5p, hsa-miR-5700, hsa-miR-571, hsa-miR-604, hsa-miR-6077, hsa-miR-608, hsa-miR-6088, hsa-miR-636, hsa-miR-642b-5p, hsa-miR-647, hsa-miR-6513-3p, hsa-miR-654-5p, hsa-miR-6721-5p, hsa-miR-6722-3p, hsa-miR-6738-3p,
hsa-miR-6741-5p, hsa-miR-6751-5p, hsa-miR-6752-5p, hsa-miR-6762-3p, hsa-miR-6763-5p, hsa-miR-6769a-5p, hsa-miR-6769b-5p, hsa-miR-6778-3p, hsa-miR-6791-3p, hsa-miR-6794-5p, hsa-miR-6798-5p, hsa-miR-6803-5p, hsa-miR-6825-5p, hsa-miR-6829-3p, hsa-miR-6835-5p, hsa-miR-6836-3p, hsa-miR-6842-5p, hsa-miR-6846-5p, hsa-miR-6848-5p, hsa-miR-7-5p, hsa-miR-7109-5p, hsa-miR-7110-5p, hsa-miR-744-5p, hsa-miR-7975, hsa-miR-889-5p,
hsa-miR-92a-2-5p, hsa-miR-92a-3p, hsa-miR-92b-3p, hsa-miR-939-5p
